microRNA set: protein phosphatase 1 binding
Species: Homo sapiens
Database: miEAA, miRPathDB GO Molecular function mature

microRNAs (5):
hsa-miR-5011-5p hsa-miR-299-3p hsa-miR-190a-3p hsa-miR-4504 hsa-miR-33a-5p
